Atp-dependent dna damage sensors (DDS)
Drosophila melanogaster, FlyBase gene groups

Identifier: FBgg0001744
Parent terms: subgroup of Atpases (ATPASE)
Child terms with annotated genes: Muts atpases (MUTS) (2); Mutl atpases (MUTL) (2); Rad51-like atpases (RAD51) (5)

Muts atpases (MUTS) (2):
spel1 Msh6

Mutl atpases (MUTL) (2):
Mlh1, Pms2

Rad51-like atpases (RAD51) (5):
- Rad51D (Rad51 recombinase D)
- spn-A (spindle A)
- spn-B (spindle B)
- spn-D (spindle D)
- Xrcc2 (X-ray repair cross complementing 2)
